Compound: LXA4
Species: Homo sapiens
Database: Probes & Drugs

Targets (6):
- RELA (RELA proto-oncogene, NF-kB subunit): cellular pActivity 10.22
- NFKB2 (nuclear factor kappa B subunit 2): cellular pActivity 10.22
- FPR-S1: agonist; biochemical pActivity 8.82
- NFKB1 (nuclear factor kappa B subunit 1): cellular pActivity 10.22
- GPR32 (G protein-coupled receptor 32): agonist; biochemical pActivity 9.7
- FPR2 (formyl peptide receptor 2): agonist, partial agonist; biochemical pActivity 9.3; cellular pActivity 8.02
